Organism: Homo sapiens
Source: Harmonizome dataset CTD Gene-Chemical Interactions
Set type: chemical
Association: gene-chemical associations by manual literature curation
Measurement: association by literature curation

Genes (15):
HMOX1 CALCA CASP3 FOSB CYP19A1 UQCRC1 SMAD3 JUN BNIP3 JUNB NDUFB8 BIRC5 SMAD4 CDK1 COX4I1

Gene set: S-nitro-N-acetylpenicillamine
Link: http://ctdbase.org/detail.go?type=chem&acc=C110881
